# TG(14:1(9Z)/20:3n6/18:4(6Z,9Z,12Z,15Z))

Organism: Homo sapiens
Source: Harmonizome dataset HMDB Metabolites of Enzymes
Set type: metabolite
Association: protein-metabolite associations by manual literature curation
Measurement: association by literature curation

Genes (34):
APOA1, APOA4, APOA5, APOB, APOC3, APOE, CD36, CEL, CES1, CETP, CPT1A, CPT1B, CPT2, DGAT1, DGAT2, LIPA, LIPC, LIPE, LIPF, LIPG, LPL, MGLL, MOGAT1, MOGAT2, MOGAT3,
MTTP, P4HB, PLB1, PNLIP, PNLIPRP1, PNLIPRP2, PNPLA3, PNPLA4, SLC27A1

Link: http://www.hmdb.ca/metabolites/HMDB48155
